Disease: autosomal recessive progressive external ophthalmoplegia with mitochondrial DNA deletions 6
Species: Homo sapiens
Database: Alliance of Genome Resources disease annotations
Description: A chronic progressive external ophthalmoplegia characterized by ptosis and ophthalmoplegia as well as other clinical manifestations and multiple mtDNA deletions in muscle that has material basis in homozygous mutation in the RRM1 gene on chromosome 11p15.
Identifier: DOID:0070759
Synonyms: PEOB6; RRM1-related disorder
Parent terms: is a Progressive External Ophthalmoplegia with Mitochondrial DNA Deletions, Autosomal Recessive
Evidence codes: IAGP association of genotype and phenotype

Associated genes (1):
- RRM1 (ribonucleotide reductase catalytic subunit M1): implicated, IAGP
